Fanconi anemia complementation group G
Xenopus laevis, Alliance of Genome Resources disease annotations

A Fanconi anemia that has material basis in homozygous or compound heterozygous mutation in the XRCC9 gene on chromosome 9p13.

Identifier: DOID:0111086
Synonyms: FANCG; FANCG-related disorder
Parent terms: is a monogenic disease; is a Fanconi anemia
Evidence codes: IEA electronic annotation

Associated genes (1):
- fancg.S (FA complementation group G S homeolog): implicated via orthology, IEA based on FANCG (Hsa)
